Progressive spastic quadriplegia
Homo sapiens, DisGeNET, all sources

UMLS: C1859736
Class: Finding

Score 0.1 to 0.3 (12):
- ACP5 (acid phosphatase 5, tartrate resistant)
- ARG1 (arginase 1)
- ARSA (arylsulfatase A)
- GM2A (ganglioside GM2 activator)
- PLP1 (proteolipid protein 1)
- PSAP (prosaposin)
- PLAA (phospholipase A2 activating protein)
- ZNF292 (zinc finger protein 292)
- ATP13A2 (ATPase cation transporting 13A2)
- VPS11 (VPS11 core subunit of CORVET and HOPS complexes)
- FA2H (fatty acid 2-hydroxylase)
- NADK2 (NAD kinase 2, mitochondrial)
